Organism: Saccharomyces cerevisiae S288C
Source: Gene Ontology annotations
Aspect: biological process
Evidence codes: IDA direct assay; IEA electronic annotation; IGI genetic interaction; IMP mutant phenotype

Genes annotated directly (15):
- MCM7: involved in, IDA PMID:20484375; IEA
- POL1 (DNA-directed DNA polymerase alpha catalytic subunit POL1): involved in, IMP PMID:2651896
- MCM5 (MCM DNA helicase complex subunit MCM5): involved in, IDA PMID:20484375; IEA
- LGE1 (Lge1p): involved in, IMP PMID:18069899
- MUM2 (Mum2p): involved in, IMP PMID:9504908
- CLB5 (B-type cyclin CLB5): involved in, IGI with CLB5 PMID:9732268; IMP PMID:9732268
- MCM4 (MCM DNA helicase complex subunit MCM4): involved in, IDA PMID:20484375; IEA
- MCM2 (MCM DNA helicase complex subunit MCM2): involved in, IDA PMID:20484375; IEA
- CDC7 (serine/threonine protein kinase CDC7): involved in, IMP PMID:16319063
- MCM6 (MCM DNA helicase complex subunit MCM6): involved in, IDA PMID:20484375; IEA
- RIM4 (Rim4p): involved in, IMP PMID:11713679
- CLB6 (B-type cyclin CLB6): involved in, IGI with CLB5 PMID:9732268; IMP PMID:9732268
- SEN1 (DNA/RNA helicase SEN1): involved in, IMP PMID:41379861
- DBF4 (protein serine/threonine kinase activating protein DBF4): involved in, IMP PMID:16319063
- MCM3 (MCM DNA helicase complex subunit MCM3): involved in, IDA PMID:20484375; IEA

Complexes and other annotated entities (1):
- MCM complex: involved in, IDA PMID:20484375

GO term: premeiotic DNA replication
The replication of DNA that precedes meiotic cell division.
Identifier: GO:0006279
Synonyms: DNA replication involved in S phase involved in meiotic cell cycle; DNA replication involved in S-phase involved in meiotic cell cycle; meiotic cell cycle DNA replication; meiotic nuclear cell cycle DNA replication; nuclear cell cycle DNA replication involved in meiotic cell cycle
Parent terms: is a nuclear DNA replication; is a meiotic cell cycle process
